Set: CELE Y63D3A.4
Species: Caenorhabditis elegans
Database: WormEnrichr library PPI Hubs BioGRID 2018
Set type: interaction partners of the named gene

Genes (22):
- acl-9 (Phospholipid/glycerol acyltransferase domain-containing protein)
- alp-1 (LIM zinc-binding domain-containing protein;PDZ and LIM domain protein Zasp)
- csn-5 (COP9 signalosome complex subunit 5)
- dhhc-9 (Palmitoyltransferase)
- exos-8 (Ribosomal RNA-processing protein 43)
- F46F5.15 (Peptidase A1 domain-containing protein;SCP domain-containing protein)
- F53F4.11 (Ribosomal L1 domain-containing protein)
- grif-1 (RING-type domain-containing protein)
- gst-39 (glutathione transferase)
- H28G03.2 (WW domain-binding protein 11)
- hsp-90 (Heat shock protein 90)
- isp-1 (Cytochrome b-c1 complex subunit Rieske, mitochondrial)
- lin-42 (PAS domain-containing protein;Period protein homolog lin-42)
- lys-2 (Lysozyme-like protein 2)
- mecr-2 (Enoyl-)
- mel-32 (Serine hydroxymethyltransferase)
- R02F2.5 (Prion-like-(Q/N-rich)-domain-bearing protein)
- rps-8 (Small ribosomal subunit protein eS8)
- sqt-3 (Collagen triple helix repeat protein;Cuticle collagen 1)
- tofu-1 (Schlafen-like protein 1)
- Y57A10A.8 (SPK domain-containing protein)
- Y77E11A.7 (Dynein heavy chain;Dynein heavy chain 1, axonemal;PHD finger protein 10;SET domain-containing protein)
